# protein-DNA complex assembly

Organism: Gallus gallus
Source: Gene Ontology annotations
Aspect: biological process
Evidence codes: IEA electronic annotation

The aggregation, arrangement and bonding together of proteins and DNA molecules to form a protein-DNA complex.

Genes annotated directly (1):
- A0A8V0YCN1: involved in, IEA

Further genes annotated to more specific terms (64):
A0A8V0YDA5, RRN3, H1-10, SPTY2D1, RAD51, SART3, H1-1L, SMARCA4, RAD51C, GTF2B, NAA60, P09987, DR1, TAF4, TAF11, SET, POLR1E, TAF3, TAF1, BDP1, H1-0, KAT6B, ESR1, GTF2E1, DMC1,
RAD52, H1-01, BRF1, TAF7, NFKBIZ, H4C37, TAF2, BRF2, SHPRH, DNAJC9, TAF1B, TAF9, A0A8V0YNX2, H3-3A, SMARCB1, SMARCA5, HP1BP3, H1-1R, NAP1L4, BRCA2, RSF1, TBP, A0A8V0ZGC6, MACROH2A2, TAF10,
GTF2H5, UBTF, SOX9, CHAF1B, A0A8V0YP06, TAF8, H4C38, TAF1C, H2AFYMACROH2A1, H1-010, H1-03, CHAF1A, CDT1, NAP1L1

Identifier: GO:0065004
Synonyms: DNA-protein complex assembly
Parent terms: is a protein-containing complex assembly; is a protein-DNA complex organization
Child terms with annotated genes: DNA recombinase assembly (5); nucleotide-excision repair, preincision complex assembly (1); nucleosome assembly (32); pre-replicative complex assembly (1); transcription preinitiation complex assembly (25); DNA replication preinitiation complex assembly (1)
